microRNA set: GO0030018 z disc
Species: Mus musculus
Database: miEAA, miRWalk GO mature

microRNAs (33):
mmu-miR-124-3p, mmu-miR-15a-5p, mmu-miR-19b-3p, mmu-miR-190a-5p, mmu-miR-30e-5p, mmu-miR-10a-5p, mmu-mir-10a, mmu-miR-425-5p, mmu-miR-24-3p, mmu-miR-133a-3p, mmu-miR-136-5p, mmu-miR-26a-5p, mmu-miR-541-5p, mmu-miR-340-5p, mmu-miR-122-5p, mmu-miR-9-5p, mmu-miR-181a-5p, mmu-miR-17-5p, mmu-miR-758-3p, mmu-miR-206-3p, mmu-miR-200a-3p, mmu-miR-149-5p, mmu-miR-324-3p, mmu-miR-451a, mmu-miR-362-5p,
mmu-miR-140-5p, mmu-miR-1a-3p, mmu-miR-29b-3p, mmu-miR-223-3p, mmu-miR-301b-3p, mmu-miR-297a-5p, mmu-let-7b-5p, mmu-miR-34b-5p
